# Sialoadenitis

Organism: Homo sapiens
Source: Enrichr library PheWeb 2019
Set type: genes mapped to variants associated with a trait
Resource: http://pheweb.sph.umich.edu/

Genes (28):
AC107021.1, BTBD3, CAMK4, CCDC169, CCDC169-SOHLH2, CPE, DMRT2, ERBB4, HTR1B, KIAA0087, LINC02912, LLPH, LYPD5, METTL4, MRPL39, MTPN, MYT1L, OSR1, PDCL3, PPDPFL, PTGFR, SLC16A7, SOHLH2, SV2B, TAFA2,
VRK1, ZNF283, ZNF804A
